Set: PMC2940266__F1
Species: Homo sapiens
Database: Harmonizome dataset PFOCR Pathway Figure Associations 2023
Description: Phosphatase and Tensin Homologue deleted on Chromosome 10: Extending its PTENtacles (Pathway Figure Optical Character Recognition, )
Study: PMC2940266
Link: https://pfocr.wikipathways.org/figures/PMC2940266__F1.html
Set type: pathway

Genes (7):
- BAD (BCL2 associated agonist of cell death)
- GSK3A (glycogen synthase kinase 3 alpha)
- GSK3B (glycogen synthase kinase 3 beta)
- MDM2 (MDM2 proto-oncogene)
- MTOR (mechanistic target of rapamycin kinase)
- PDK1 (pyruvate dehydrogenase kinase 1)
- PTEN (phosphatase and tensin homolog)
